Organism: Homo sapiens
Source: Enrichr library Rummagene transcription factors
Set type: gene sets mined from supplementary tables of open-access papers
Resource: https://rummagene.com/

Genes (73):
SPINT2, RBM26, FOXK2, HSPA13, CNN2, STOML1, TAGLN2, SLAMF7, ZNF638, UBE2A, CCAR1, TLR6, CTDSPL2, NUCB2, SOCS4, CFAP418, PRCC, USP16, CHCHD10, LAP3, TSEN54, USP33, SEL1L, EPN1, ALKBH7,
BRWD3, IGFLR1, CDK2AP2, TXNRD1, YIF1A, RC3H1, ANKRD12, PTPRF, FCGRT, CSK, EML4, TMEM222, IDH3B, SPATS2, ZNF655, DNM2, ISYNA1, SACS, GLDC, TOP2B, STT3B, CHMP1A, ACTN4, ZBTB38, CALM3,
MRPL12, MMP17, TYSND1, DBT, LIMD2, MRPL28, RBM42, WDR83, JAK2, TMTC3, TCF3, LY6E, DYRK1B, RBM41, HCFC1R1, RNF6, GOLGA4, UCP2, ARL6IP4, NCOR2, PIK3R2, REX1BD, TMOD2

Gene set: PMC3728595-srep02327-s1.pdf-11-DRAP1 DRAP1
Study: PMC3728595
